# cerebellum structural organization

Organism: Gallus gallus
Source: Gene Ontology annotations
Aspect: biological process
Evidence codes: IEA electronic annotation

The process that contributes to the act of creating the structural organization of the cerebellum. This process pertains to the physical shaping of a rudimentary structure. The cerebellum is the portion of the brain in the back of the head between the cerebrum and the pons. The cerebellum controls balance for walking and standing, modulates the force and range of movement and is involved in the learning of motor skills.

Genes annotated directly (1):
- HSPA5 (heat shock 70kDa protein 5 (glucose-regulated protein, 78kDa)): involved in, IEA

Identifier: GO:0021589
Synonyms: cerebellum structural organisation
Parent terms: is a anatomical structure arrangement; part of hindbrain structural organization; part of cerebellum morphogenesis
